Gene list: tbc1d15
Organism: Homo sapiens
Source: Harmonizome dataset GeneRIF Biological Term Annotations
Set type: biological term
Association: gene-biological term associations from literature-supported statements describing functions of genes
Measurement: association by literature curation
TBC1 domain family, member 15. This gene encodes a member of the Ras-like proteins in brain-GTPase activating protein superfamily that share a conserved Tre-2/Bub2/Cdc16 domain. The encoded protein interacts with Ras-like protein in brain 5A and may function as a regulator of intracellular trafficking. Alternate splicing results in multiple transcript variants. [provided by RefSeq, Apr 2009] (NCBI Entrez Gene Database, 64786)

Genes (4):
- VAC14 (VAC14 component of PIKFYVE complex)
- FIS1 (fission, mitochondrial 1)
- RHOA (ras homolog family member A)
- TBC1D15 (TBC1 domain family member 15)
